GO term: trehalose biosynthetic process
Species: Candida parapsilosis CDC317
Database: Gene Ontology annotations
Description: The chemical reactions and pathways resulting in the formation of trehalose, a disaccharide that consists of two molecules of glucose and is isomeric with sucrose.
Identifier: GO:0005992
Synonyms: mycose biosynthesis; mycose biosynthetic process; mykose biosynthesis; mykose biosynthetic process; trehalose anabolism; trehalose biosynthesis
Parent terms: is a trehalose metabolic process; is a disaccharide biosynthetic process
Aspect: biological process
Evidence codes: IEA electronic annotation

Genes annotated directly (1):
- TPS2 (trehalose-phosphatase): acts upstream of or within, IEA
